Organism: Drosophila melanogaster
Source: FlyEnrichr library GO Biological Process 2018
Set type: genes annotated to a Gene Ontology biological process

Genes (27):
Rab5, pk, kto, CycC, bowl, dysf, drm, Delta, Hs3st-B, ap, N, TfAP-2, fng, Bx, odd, ovo, tsr, ss, dve, fj, dsh, Su(dx), skd, Cdk8, sob,
dx, Ser

Gene list: imaginal disc-derived leg segmentation (GO:0036011)
